Organism: Caenorhabditis elegans
Source: WormEnrichr library GO Biological Process AutoRIF Predicted zscore
Set type: genes predicted for the term from their co-expression with genes already linked to it

Genes (200):
F57A8.1, F11D5.1, mfsd-6, unc-13, inx-5, F07A5.4, unc-14, rrc-1, unc-80, F10E7.9, nep-21, clip-1, nlr-1, spv-1, F26F12.3, C11E4.6, dep-1, sad-1, frm-3, gar-2, T28D6.4, clc-6, F33G12.6, uig-1, ZK287.1,
ptp-3, lntl-1, twf-2, sup-12, syg-1, hlb-1, egl-30, unc-43, plc-1, spc-1, C35E7.4, unc-3, bug-1, T14B1.1, che-3, F10G8.8, F47G4.4, rig-3, DH11.5, ast-1, gsa-1, C06E7.2, C02B10.3, lron-3, cdh-9,
ptp-1, lrch-1, rig-1, K05F1.6, pag-3, bam-2, C29H12.6, ptr-5, unc-103, R05G6.10, lad-2, K09F5.6, Y73F8A.5, toca-1, W06H8.6, syd-1, T13H5.1, unc-53, Y67D8C.9, aex-3, jmjd-3.1, unc-10, cmk-1, unc-36, H11E01.3,
fln-2, zfh-2, F45E1.1, dyc-1, unc-70, sem-4, tmc-2, efn-2, zag-1, ncam-1, cutl-26, jph-1, abts-3, pitp-1, tag-180, fmil-1, sol-1, rhgf-1, stn-1, madd-4, atgp-1, lin-17, ttbk-7, B0198.3, F28E10.1,
hif-1, Y43F8C.3, F21C10.3, snt-4, ptb-1, mpz-1, unc-44, tpa-1, F54E4.3, klc-2, ftt-2, jip-1, cdk-14, che-2, lim-9, F38B6.6, W03G11.4, slo-1, unc-9, miz-1, syd-9, eri-12, ttyh-1, cpna-5, unc-79,
F43B10.1, Y64G10A.7, cdka-1, ddr-2, unc-6, cest-19, lin-59, lgc-39, unc-115, nhr-1, cka-2, rgs-6, ceh-6, twk-17, ccb-1, dsh-1, unc-2, asd-2, H10E21.5, egl-44, acy-1, sipa-1, gid-2, syg-2, F14B8.5,
madd-2, wrk-1, unc-1, pde-4, inx-1, twk-43, rgs-1, F32B5.7, agr-1, magu-2, rbf-1, mig-10, rsf-1, plx-2, ZK265.7, egl-19, unc-18, ctbp-1, unc-73, F42C5.9, mapk-15, nrx-1, jnk-1, apl-1, gar-3,
daf-19, tmem-184, unc-41, sup-37, shn-1, unc-86, ldb-1, ttx-1, vab-3, exc-7, max-1, unc-83, hlh-30, jac-1, soc-2, tag-278, F25F8.1, qui-1, tbc-7, syd-2, che-12, kin-29, rsbp-1, gogo-1, H01G02.3

Gene set: cell morphogenesis involved in neuron differentiation (GO:0048667)
